Organism: Drosophila melanogaster
Source: Gene Ontology annotations
Aspect: biological process
Evidence codes: IBA biological aspect of ancestor; IDA direct assay; IEA electronic annotation; IMP mutant phenotype

Genes annotated directly (3):
- PI31: involved in, IDA PMID:23622245
- Ublcp1 (Ubiquitin-like domain-containing C-terminal domain phosphatase 1): involved in, IEA; IBA
- Usp5 (Ubiquitin specific protease 5): involved in, IMP PMID:25806519

GO term: regulation of proteasome assembly
Any process that modulates the rate, frequency, or extent of the aggregation, arrangement and bonding together of a mature, active proteasome complex.
Identifier: GO:0090364
Parent terms: is a regulation of protein-containing complex assembly
Regulates: regulates proteasome assembly
